Relations of Homo sapiens SEPTIN7 in MSigDB transcription factor motif sets, through Pathway Commons

SEPTIN7 has its expression controlled by ELK1; MAZ; NR3C1; PAX4; REPIN1; STAT5A; TCF3; YY1.